Structure: telencephalon subarachnoid space
Species: Mus musculus
Database: Alliance of Genome Resources curated wild-type expression
Identifier: EMAPA:19054
Parent terms: is a brain subarachnoid space; part of telencephalon meninges
Aspect: anatomical structure

Genes expressed here (1):
- Ric8a (RIC8 guanine nucleotide exchange factor A): (TS22, immunohistochemistry) PMID:29380551
